ACVR1 human kinase ARCHS4 coexpression
Homo sapiens, Enrichr library ARCHS4 Kinases Coexp

Set type: genes whose expression correlates most with the named gene across public RNA-seq samples
Resource: http://amp.pharm.mssm.edu/archs4

Genes (299):
ABLIM3, ACRBP, ACTN1, ADAM9, ADAMTS12, ADAMTS2, ADGRA2, AKAP19, ALCAM, ALDH1L2, ALOX12, ANGPTL2, ANO6, ANTXR2, ANXA5, AQP10, ARHGAP10, ARHGAP18, ARHGAP31, ARSJ, ASAP1, ATP13A3, ATP2B4, B3GNT9, BACE1,
BEND2, BGN, BMP6, CABP5, CALD1, CALHM5, CALU, CAPN2, CAST, CAV2, CAVIN1, CAVIN2, CCDC80, CCDC92, CD109, CD248, CD276, CD44, CD59, CD68, CDC14B, CDH11, CDK2AP1, CDKN1A, CFAP161,
CKAP4, CLEC1B, CLIC4, CMTM5, COL12A1, COL1A1, COL1A2, COL5A1, COL6A1, COL6A2, COL6A3, CREB3L1, CREG1, CRIM1, CRTAP, CTDSPL, CTHRC1, CTSA, CTSB, CTSL, CXCR2P1, CYB5R3, CYBRD1, CYFIP1, DDR2,
DDX11L1, DDX11L10, DDX11L2, DRAM1, DSE, E2F6P4, ECM1, EFEMP2, EGF, EHD2, EHD3, ELK3, ELOVL7, EMILIN1, ENDOD1, ENG, EXT1, EXT2, F13A1, FAM114A1, FAM20C, FAXDC2, FBLN5, FBN1, FKBP9,
FN1, FNDC3B, FNIP2, FRMD6, FSTL1, FTL, GALNT10, GALNT5, GAS2L1, GAS6, GGTA1P, GLIS3, GNA12, GNG11, GP1BA, GP6, GPNMB, GRAP2, GREM1, GSTA6P, HDLBP, HEG1, HTRA1, IGFBP4, IL13RA1,
IL1R1, IL36R, IL6ST, ILK, INHBA, ITGA11, ITGA5, ITGAV, ITGB1, ITGB3, ITGB5, ITGBL1, ITPRIPL2, JCAD, KDELR3, KIRREL1, LACC1, LAMB2, LAMC1, LAMP1, LEPROT, LGMN, LHFPL2, LIMS1, LOX,
LOXL1, LOXL2, LRP1, LRRC32, LTBP1, LTBP2, LY6G6F, MAFB, MAP3K7CL, MARCHF2, MARVELD1, MAX, MFAP3L, MFSD1, MGLL, MMD, MMP14, MMP2, MPIG6B, MRAS, MRC2, MRGPRF, MTPN, MXRA7, MXRA8,
MYL9, MYLK, MYO1C, MYOF, NCBP2L, NDST1, NEK7, NFE2L2, NIBAN2, NID2, NPC2, NPTN, NRP1, NT5E, NUMB, OR2L1P, OSMR, P3H3, PALLD, PALM2AKAP2, PAMR1, PARVA, PCOLCE, PDCD1LG2, PDE5A,
PDGFRB, PEAR1, PF4V1, PLBD2, PLOD1, PPBP, PPBPP2, PRKAR2B, PRRX1, PTGS1, PTP4A2P2, PTPN12, PXDC1, PXDN, QSOX1, RAB31, RAB7B, RCN3, RECK, RGS10, RGS18, RGS6, RHOQ, RNF11, RP11-1180F24.1,
RP11-231C18.3, RP11-278J20.2, RP11-578F21.9, RRAS, RSU1, RUFY1, SCARB2, SCGB1C1, SCGB1C2, SEC24D, SELENON, SELP, SEPTIN10, SERPINH1, SGMS1, SGMS2, SH2B3, SH3BGRL2, SH3PXD2A, SH3PXD2B, SLC10A3, SLC17A5, SLC39A13, SMAD3, SMOX,
SMPD1, SNX19, SNX9, SOCS5, SPARC, SPHK1, SPOCD1, SPSB1, SRXN1, STAT3, STOM, SYNJ2, TAGLN, TAX1BP3, TEX261, TFE3, TGFB1I1, TGFBI, TGFBR2, TGOLN2, THBS2, TIMP2, TLN1, TMBIM1, TMEM51,
TNS3, TPM4, TPP1, TRAM1, TRAM2, TREML1, TSPAN4, TSPAN9, TUBB1, TWSG1, UBE2Z, UBE3C, VAMP3, VASN, VCL, VDAC1P13, VEGFC, VSIG2, WDR1, WFS1, WIPI1, WRNIP1, ZNF185, ZNF438
